microRNA set: mir-326
Organism: Rattus norvegicus
Source: miEAA, miRBase Family precursor

microRNAs (1):
- rno-mir-326
